Phosphorylase kinase complex
Homo sapiens, Enrichr library Jensen COMPARTMENTS

Set type: proteins located in a subcellular compartment
Resource: http://compartments.jensenlab.org/

Genes (39):
- A2M (alpha-2-macroglobulin)
- ACTR2 (actin related protein 2)
- ALDH7A1 (aldehyde dehydrogenase 7 family member A1)
- AMY2A (amylase alpha 2A)
- BMP8A (bone morphogenetic protein 8a)
- CALM1 (calmodulin 1)
- CALM2 (calmodulin 2)
- CALM3 (calmodulin 3)
- CBLB (Cbl proto-oncogene B)
- CCL8 (C-C motif chemokine ligand 8)
- CDC23 (cell division cycle 23)
- CHERP (calcium homeostasis endoplasmic reticulum protein)
- CSN3 (casein kappa)
- CSNK2B (casein kinase 2 beta)
- CXCL6 (C-X-C motif chemokine ligand 6)
- EFEMP1 (EGF-like fibulin extracellular matrix protein 1)
- EPAS1 (endothelial PAS domain protein 1)
- FITM1 (fat storage inducing transmembrane protein 1)
- IRF9 (interferon regulatory factor 9)
- LMAN1 (lectin, mannose binding 1)
- LTA (lymphotoxin alpha)
- MSH6 (mutS homolog 6)
- MYLK (myosin light chain kinase)
- NOTCH4 (notch receptor 4)
- PCSK1 (proprotein convertase subtilisin/kexin type 1)
- PCSK2 (proprotein convertase subtilisin/kexin type 2)
- PHKA1 (phosphorylase kinase regulatory subunit alpha 1)
- PHKA2 (phosphorylase kinase regulatory subunit alpha 2)
- PHKB (phosphorylase kinase regulatory subunit beta)
- POLL (DNA polymerase lambda)
- PPP1R1A (protein phosphatase 1 regulatory inhibitor subunit 1A)
- PPP3R1 (protein phosphatase 3 regulatory subunit B, alpha)
- PRF1 (perforin 1)
- PSTK (phosphoseryl-tRNA kinase)
- RAB1A (RAB1A, member RAS oncogene family)
- RTN4 (reticulon 4)
- TNNI3 (troponin I3, cardiac type)
- VRK2 (VRK serine/threonine kinase 2)
- WDTC1 (WD and tetratricopeptide repeats 1)
